# methyltransferase cap1 activity

Organism: Drosophila melanogaster
Source: Gene Ontology annotations
Aspect: molecular function
Evidence codes: IBA biological aspect of ancestor; IEA electronic annotation; IMP mutant phenotype; ISS sequence or structural similarity

Catalysis of the reaction: a 5'-end (N(7)-methyl 5'-triphosphoguanosine)-ribonucleoside in mRNA or snRNA + S-adenosyl-L-methionine = a 5'-end (N(7)-methyl 5'-triphosphoguanosine)-(2'-O-methyl-ribonucleoside) in mRNA or snRNA + S-adenosyl-L-homocysteine + H+. This activity catalyzes the methylation of the ribose on the first transcribed nucleotide of mRNAs and snRNAs.

Genes annotated directly (2):
- aft (adrift): enables, IMP PMID:35260552; IBA
- Cmtr1 (Cap methyltransferase 1): enables, IMP PMID:32504809; IMP PMID:35260552; IEA; ISS; 1 more

Identifier: GO:0004483
Parent terms: is a O-methyltransferase activity; is a RNA methyltransferase activity
